# tRNA guanylyltransferase activity

Organism: Canis lupus familiaris
Source: Gene Ontology annotations
Aspect: molecular function
Evidence codes: IEA electronic annotation

Catalysis of the posttranscriptional addition of a guanyl residue to the 5' end of a tRNA molecule; observed for His tRNAs.

Genes annotated directly (1):
- THG1L (tRNA-histidine guanylyltransferase 1 like): enables, IEA

Identifier: GO:0008193
Parent terms: is a RNA guanylyltransferase activity; is a catalytic activity, acting on a tRNA
